platelet alpha granule lumen
Homo sapiens, Harmonizome dataset GO Cellular Component Annotations 2015

The volume enclosed by the membrane of the platelet alpha granule. (Gene Ontology, GO_0031093)

Link: http://amigo.geneontology.org/amigo/term/GO:0031093
Set type: cellular component

Genes (48):
A2M, ACTN1, ACTN2, ACTN4, ALB, ALDOA, APP, CFD, CLU, EGF, F13A1, F5, F8, FGA, FGB, FGG, FN1, GAS6, HGF, HRG, IGF1, IGF2, KNG1, LEFTY2, MMRN1,
PDGFA, PDGFB, PF4, PLG, PPBP, PROS1, SERPINA1, SERPINE1, SERPINF2, SERPING1, SPARC, SRGN, TGFB1, TGFB2, TGFB3, THBS1, TIMP1, TMSB4X, VEGFA, VEGFB, VEGFC, VEGFD, VWF
